Organism: Homo sapiens
Source: Enrichr library HuBMAP ASCTplusB augmented 2022
Set type: marker genes of a cell type
Resource: https://hubmapconsortium.github.io/ccf-asct-reporter/

Genes (101):
AHNAK2 AKR1C3 AMDHD2 ANTXR2 ANXA4 APP ARHGAP1 ARHGAP24 ARL2 ARNT2 ARPC1B ATP9A BRI3 BTD BTN3A3 C14orf132 C1S CAMKK2 CARD6 CCDC50 CCN5 CDC14B CELF2 CREG1 CST3
CTSA CTSB CTSK CYB561 CYB561A3 CYBC1 CYGB EBF3 FOLR3 FZD1 GALNS GALNT12 GLMP GNPTAB GNS GSDMD GSDME GSTK1 HECTD3 HEXA HS1BP3 HSPB8 IFFO1 IFI16 IRAK1
KANK2 LAMC1 LARGE1 LGALS3BP LRRN4CL MAN1C1 MAP3K12 MARCHF2 MED29 MICB MME MYO1E NAGLU NBL1 NTAN1 OSBPL3 PARD3B PCDHGA12 PDGFRB PDP1 PLA2G15 PNMA2 PODN PRCP PROS1
PSAP PTPRH RAB33A RALA RBPJ SCPEP1 SDCBP SH3D19 SLC44A1 SNTA1 SPATA18 SPON2 STAT2 STAT6 STRADB SUMF1 TBC1D16 TCN2 THBS2 TIMM8AP1 TIMP2 TRADD VEGFB WASHC2A XG
ZBTB47

Gene list: Multinuclear osteoclast - Knee
